Organism: Homo sapiens
Source: Gene Ontology annotations
Aspect: biological process
Evidence codes: IBA biological aspect of ancestor; IDA direct assay; IEA electronic annotation; IGI genetic interaction; ISS sequence or structural similarity

Genes annotated directly (8):
- NME4 (NME/NM23 nucleoside diphosphate kinase 4): involved in, IDA PMID:17028143; IDA PMID:23150663
- OSBPL8 (oxysterol binding protein like 8): involved in, IDA PMID:26206935; IEA
- OSBPL6 (oxysterol binding protein like 6): involved in, ISS
- STARD7 (StAR related lipid transfer domain containing 7): involved in, IDA PMID:27694445; IDA PMID:28821867; IDA (part of inner mitochondrial membrane organization; part of phosphatidylcholine metabolic process) PMID:29301859; IDA PMID:29301859; 2 more
- PRELID3B (PRELI domain containing 3B): involved in, IGI with FB:FBgn0029161 PMID:39680501
- TRIAP1 (TP53 regulated inhibitor of apoptosis 1): involved in, IBA
- VAT1 (vesicle amine transport 1): involved in, IDA PMID:26394711; IDA PMID:32005660
- OSBPL5 (oxysterol binding protein like 5): involved in, IDA PMID:26206935; IEA

GO term: intermembrane phospholipid transfer
The transport of phospholipids between membranes in which a phospholipid molecule is transported through an aqueous phase from the outer leaflet of a donor membrane to the outer leaflet of an acceptor membrane.
Identifier: GO:0120010
Parent terms: is a phospholipid transport; is a intermembrane lipid transfer
